Gene list: caffey disease
Species: Homo sapiens
Database: Harmonizome dataset DISEASES Text-mining Gene-Disease Association Evidence Scores
Description: A bone inflammation disease that causes bone changes, soft tissue swelling and irritability in infants. The disease has been associated with COL1A1 gene. It has_symptom soft-tissue swelling, has_symptom bone lesions, and has_symptom irritability. (Human Disease Ontology, DOID_4257)
Set type: disease
Association: gene-disease associations from automated text-mining of biomedical literature
Measurement: association by text-mining

Genes (8):
FAM111A TBCE COL1A1 TUBA1A COL1A2 PTH LAP3 CSN1S1
